Organism: Homo sapiens
Source: Harmonizome dataset GO Molecular Function Annotations 2015
Set type: molecular function

Genes (7):
- TAAR5 (trace amine associated receptor 5)
- TAAR2 (trace amine associated receptor 2)
- TAAR1 (trace amine associated receptor 1)
- TAAR9 (trace amine associated receptor 9)
- TAAR8 (trace amine associated receptor 8)
- TAAR6 (trace amine associated receptor 6)
- HTR4 (5-hydroxytryptamine receptor 4)

Gene list: trace-amine receptor activity
Combining with a trace amine to initiate a change in cell activity. Trace amines are biogenic amines that are synthesized from aromatic amino acids and are substrates for monoamine oxidase, and are therefore detectable only at trace levels in mammals. (Gene Ontology, GO_0001594)
Link: http://amigo.geneontology.org/amigo/term/GO:0001594
